PACADD-165
Homo sapiens, Enrichr library DepMap CRISPR GeneDependency CellLines 2023

Set type: genes whose CRISPR knockout reduces the fitness of a cancer cell line
Resource: https://depmap.org/

Genes (537):
AARS2, ACACA, ACAD9, ACOT12, ACSL3, ADAM11, ADAT2, ADAT3, ADH5, AGAP9, AHCYL1, AIFM1, AKIRIN1, ALG8, ANAPC13, ANKRD11, ANKRD17, ANKRD49, ANKRD52, APRT, AQP7, ARF1, ARHGEF5, ARID2, ARID4B,
ARMC5, ARPC2, ASF1B, ASH2L, ASPM, ATP5ME, ATP5PF, ATXN10, BAMBI, BCS1L, BOLA3, BRAT1, BRD2, BRMS1, C17orf58, C19orf25, C1D, C1QBP, C9orf78, CAB39, CAD, CAND1, CARM1, CARS2, CBLL1,
CBX1, CCDC51, CCDC74B, CCND3, CCP110, CDCA3, CDH2, CDIN1, CDK6, CDS2, CEP131, CEP135, CEP152, CEP43, CEP55, CFAP410, CHCHD5, CHTF18, CHTF8, CHTOP, CIT, CLCC1, CLUH, CNN2, CNOT2,
COA3, COA5, COA6, COA7, COASY, COG2, COG4, COP1, COQ2, COQ5, COQ7, COX10, COX18, COX4I1, COX5B, COX6B1, COX6C, COXFA4, CPAP, CRK, CSDE1, CSK, CTC1, CTNNA1, CUL2,
CWC25, CXXC1, CYC1, DARS2, DAZAP1, DCPS, DCTN1, DDA1, DDX1, DDX17, DDX28, DET1, DHODH, DHX30, DLD, DLST, DNAJA1, DNAJA2, DNAJB6, DNLZ, DOLK, DPH6, DPY30, DSCC1, DUXA,
EARS2, EEFSEC, EGLN1, ELAVL1, ELMO2, ELOF1, ENO1, ENSA, ESCO2, EXOC8, FAM229A, FANCM, FARS2, FBXO11, FERMT2, FGFR1, FH, FLCN, FOSL1, FOXA2, FRS2, FUBP1, FURIN, GADD45GIP1, GATB,
GATC, GFM1, GFM2, GJA3, GLRX5, GMNN, GNPNAT1, GOLGA6D, GOLGA8R, GOT2, GPI, GRSF1, GTF3C6, H2AC8, H2BC3, H3-3B, HAPSTR1, HCCS, HEMK2, HEXIM1, HIGD2A, HIKESHI, HNF1B, HNRNPA1, HNRNPA1L2,
HNRNPF, HSBP1, HSD17B10, HSF1, HSP90AA1, HSPA14, IBA57, ICE2, IDH3A, IGF1R, IGLON5, ILK, IMMT, IMPDH2, INTS14, INTS15, IPPK, IRS2, ISCA1, ITGAV, ITGB5, ITPK1, JMJD6, KATNB1, KCNJ9,
KCTD10, KDM8, KHSRP, KMT2A, KNTC1, KPNA2, KRT33A, KRTAP5-3, LAMTOR1, LAMTOR4, LARS2, LCE1B, LEMD2, LENG8, LIAS, LIPT1, LMNA, LRRC37A2, LSM12, MANF, MAPKAP1, MAPRE1, MAST2, MBTD1, MEN1,
METTL17, METTL23, MIPEP, MIX23, MLX, MRE11, MRM3, MRPL1, MRPL12, MRPL13, MRPL14, MRPL15, MRPL16, MRPL17, MRPL18, MRPL2, MRPL20, MRPL23, MRPL24, MRPL28, MRPL3, MRPL40, MRPL44, MRPL47, MRPL50,
MRPL51, MRPL52, MRPL58, MRPL9, MRPS15, MRPS17, MRPS18B, MRPS18C, MRPS2, MRPS25, MRPS26, MRPS27, MRPS31, MRPS33, MRPS35, MRPS6, MRPS7, MRPS9, MTFMT, MTG1, MTRF1L, MTRFR, MXRA7, MYBL2, NAA35,
NACA2, NAMPT, NARS2, NCKAP1, NCOR1, NDE1, NDUFA1, NDUFA10, NDUFA13, NDUFA2, NDUFA3, NDUFA5, NDUFA6, NDUFA8, NDUFA9, NDUFAF3, NDUFAF4, NDUFB11, NDUFB4, NDUFB5, NDUFB6, NDUFB8, NDUFC1, NDUFS1, NDUFS2,
NDUFS7, NDUFV1, NME2, NME6, NMNAT1, NOA1, NPEPPS, NR2C2AP, NSMCE1, NSMCE2, NSRP1, NSUN4, NUBPL, NUP188, NUP35, NUP37, NUP58, NUTM2A, NXT1, OGA, OR10A4, OR13F1, OR2L5, OR2T8, OR4K1,
OR4K2, OR4N2, OR6C6, OR7G2, OR8A1, OST4, PAK2, PARD3, PARD6B, PARS2, PCNX3, PDCD6, PDCL3, PDSS1, PET117, PEX1, PGM3, PGP, PHF12, PHF23, PIGH, PIGL, PIK3CA, PIK3R4, PITRM1,
PKN2, PLEKHM1, PMM2, PNISR, POC1A, POLR3D, POTEH, PPA2, PPCDC, PPCS, PPP1CC, PPP6R3, PRKCI, PRORP, PRRC2A, PSG4, PSME3, PSMF1, PSMG1, PTCD1, PTK2, PTMS, PXN, PYURF, QRSL1,
RAB10, RAB6A, RAB7A, RABIF, RAPGEF1, RARS2, RBIS, RBM10, RBM18, RBSN, RCC1L, RETREG3, REV1, RFFL, RFK, RGP1, RHOA, RICTOR, RMND1, RNF168, RNF40, RPIA, RPRD1B, RPRD2, RRAGC,
RSRC2, RTRAF, RTTN, SACK1D, SAMD4B, SAP130, SCAF1, SCAF4, SCO2, SDHA, SDHAF2, SDHB, SEC62, SEPHS1, SEPHS2, SETD2, SETD5, SFTA2, SINHCAF, SLC12A7, SLC25A10, SLC25A19, SLC25A26, SLC25A28, SLC25A41,
SLC25A5, SLC25A51, SLC2A1, SLC31A1, SLC35B2, SLC38A2, SLC39A10, SLC3A2, SLC4A7, SLC7A5, SLX9, SMARCA4, SMARCC1, SMIM7, SNRPA, SOCS3, SOX9, SPATA31A7, SPICE1, SRRM2, SSBP1, STAMBP, STARD7, STK11, STK40,
STRIP1, STT3A, STX4, STXBP3, SUGP2, SULT1A1, SUPT3H, TADA2A, TAGLN3, TBL1XR1, TBX3, TCERG1, TEDC1, TEDC2, TEFM, TEN1, TFB1M, TFG, TGFBRAP1, THAP5, TIMMDC1, TKT, TM2D2, TMCO6, TMEM11,
TMSB10, TMX2, TNS3, TP53BP2, TPRKB, TRA2A, TRAF2, TRIP12, TRIR, TRMT10C, TRMT61A, TRUB2, TSC1, TSC2, TSLIG3B, TSPYL5, TUBD1, TUBE1, TUFM, TWNK, TXNRD1, UAP1, UBA5, UBA6, UBAP2L,
UBE2S, UBE2V1, UBIAD1, UFC1, UFL1, UFM1, UGP2, UMPS, UNC50, UQCR10, UQCRB, UQCRQ, UTP14A, UXS1, VCL, VPS16, VPS36, VPS45, VPS52, VPS54, WAC, WARS2, WBP4, WDR73, XRCC2,
YAP1, YEATS2, YME1L1, YTHDF2, ZBTB7A, ZFX, ZNF273, ZNF511, ZNF658, ZNF91, ZRANB2, ZW10
